Gene set: Pseudobulbar Signs
Species: Homo sapiens
Database: Harmonizome dataset DisGeNET Gene-Phenotype Associations
Description: Pseudobulbar signs result from injury to an upper motor neuron lesion to the corticobulbar pathways in the pyramidal tract. Patients have difficulty chewing, swallowing and demonstrate slurred speech (often initial presentation) as well as abnormal behavioral symptoms such as inappropriate emotional outbursts of uncontrolled laughter or weeping etc. (Human Phenotype Ontology, HP_0002200)
Link: https://www.disgenet.org/browser/0/1/0/C1838579
Set type: phenotype
Association: gene-phenotype associations curated from genetic association studies
Measurement: genetic association by data aggregation from genome-wide association and other genetic association studies

Genes (7):
ADSS1, AP4M1, DNMT1, GM2A, HTRA1, SHC2, SPG7
